N-acetyllactosaminide beta-1,6-N-acetylglucosaminyltransferase activity (GO:0008109)
Homo sapiens, miEAA, GO Annotations indirect mature

microRNAs (28):
- hsa-miR-335-5p
- hsa-miR-3689b-3p
- hsa-miR-6894-5p
- hsa-miR-6779-5p
- hsa-miR-6883-5p
- hsa-miR-4728-5p
- hsa-miR-30c-1-3p
- hsa-miR-383-3p
- hsa-miR-1273h-5p
- hsa-miR-30b-3p
- hsa-miR-26b-5p
- hsa-miR-7106-5p
- hsa-miR-7977
- hsa-miR-6780a-5p
- hsa-miR-3122
- hsa-miR-3913-5p
- hsa-miR-887-5p
- hsa-miR-30c-2-3p
- hsa-miR-6788-5p
- hsa-miR-3689c
- hsa-miR-149-3p
- hsa-miR-98-5p
- hsa-miR-128-3p
- hsa-miR-6513-5p
- hsa-miR-6799-5p
- hsa-miR-3689a-3p
- hsa-miR-6785-5p
- hsa-miR-450a-1-3p
